purine nucleobase metabolic process
Mus musculus, Gene Ontology annotations

The chemical reactions and pathways involving purine nucleobases, one of the two classes of nitrogen-containing ring compounds found in DNA and RNA, which include adenine and guanine.

Identifier: GO:0006144
Synonyms: purine base metabolic process; purine base metabolism
Parent terms: is a nucleobase metabolic process; is a purine-containing compound metabolic process
Child terms with annotated genes: purine nucleobase catabolic process (6); purine nucleobase biosynthetic process (9); adenine metabolic process (3); guanine metabolic process (7); hypoxanthine metabolic process (8); xanthine metabolic process (5)
Aspect: biological process
Evidence codes: IBA biological aspect of ancestor; IEA electronic annotation; IMP mutant phenotype; ISO sequence orthology; ISS sequence or structural similarity; TAS traceable author statement

Genes annotated directly (7):
- Acp3 (acid phosphatase 3): involved in, IMP PMID:18940592
- Adk (adenosine kinase): involved in, ISS; IBA; IEA; ISO
- Prps1 (phosphoribosyl pyrophosphate synthetase 1): involved in, ISO
- Prps1l3 (phosphoribosyl pyrophosphate synthetase 1-like 3): involved in, ISO
- Ttr (transthyretin): involved in, IBA
- Uox (urate oxidase): acts upstream of or within, TAS PMID:11461119 | involved in, IEA
- Urah (urate (5-hydroxyiso-) hydrolase): involved in, IEA; IBA

Further genes annotated to more specific terms (12):
- Gda (guanine deaminase)
- Xdh (xanthine dehydrogenase)
- Kdm1a (lysine (K)-specific demethylase 1A)
- Dpyd (dihydropyrimidine dehydrogenase)
- Ppat (phosphoribosyl pyrophosphate amidotransferase)
- Paics (phosphoribosylaminoimidazole carboxylase, phosphoribosylaminoribosylaminoimidazole, succinocarboxamide synthetase)
- Aprt (adenine phosphoribosyl transferase)
- Ada (adenosine deaminase)
- Gart (phosphoribosylglycinamide formyltransferase)
- Shmt1 (serine hydroxymethyltransferase 1 (soluble))
- Hprt1 (hypoxanthine phosphoribosyltransferase 1)
- Urad (ureidoimidazoline (2-oxo-4-hydroxy-4-carboxy-5) decarboxylase)
